Gene list: negative regulation of stress fiber assembly
Species: Homo sapiens
Database: Harmonizome dataset GO Biological Process Annotations 2023
Description: Any process that stops, prevents, or reduces the frequency, rate or extent of the assembly a stress fiber, a bundle of microfilaments and other proteins found in fibroblasts. (Gene Ontology, GO_0051497)
Link: http://amigo.geneontology.org/amigo/term/GO_0051497
Set type: biological process
Association: gene-biological process associations from curated gene annotations
Measurement: association by literature curation

Genes (26):
TMEFF2, WAS, INPP5K, PIK3R1, CGNL1, TACSTD2, PPFIA1, DYNLL1, MYOC, TJP1, PHLDB2, ARHGAP6, ARAP1, CLASP2, RHPN2P1, RHPN2, PAK2, RHPN1, CLASP1, MET, PFN1, F11R, ARHGEF18, ARHGAP28, STMN1,
WASF2
